# negative regulation of cell growth (GO:0030308)

Organism: Caenorhabditis elegans
Source: WormEnrichr library Coexpression Predicted GO Biological Process 2018
Set type: genes predicted for the term from their co-expression with genes already linked to it

Genes (200):
aat-5 abt-2 abts-3 ace-2 acy-3 aex-3 apa-2 atgp-1 bar-1 bug-1 cab-1 camt-1 catp-7 cca-1 ccb-1 cccp-1 cdka-1 cebp-1 ceh-18 cfi-1 cha-1 che-3 ckk-1 ckr-2 clp-4
cpna-5 daf-2 daf-4 daf-5 daf-8 dep-1 dgk-1 dkf-2 dlk-1 dop-2 dop-5 dyn-1 eat-4 egl-10 egl-19 egl-2 egl-8 epg-5 exc-5 F10E7.9 F10G7.10 F21D12.3 fbxl-1 fmi-1 frm-1
frm-3 gap-1 gar-2 gbb-1 gbb-2 gcy-12 gcy-22 gcy-28 glc-3 gon-1 gon-2 gpa-3 gpa-7 gpcp-1 grk-2 hda-4 hgap-2 hif-1 hlh-11 ida-1 ipla-2 ist-1 jac-1 jnk-1 jph-1
kcc-2 kin-1 klc-2 klu-2 kpc-1 lgc-39 lgc-50 lgc-56 lin-14 lin-2 lin-59 lrk-1 lrp-2 M03C11.1 magi-1 mak-1 marc-5 mca-3 mef-2 mgl-2 mgl-3 mlk-1 mml-1 mnk-1 mrp-1
mrp-2 mrp-6 nca-2 ncr-1 ncx-4 nep-2 nhr-6 nkb-1 nlg-1 nlp-14 npr-28 nxf-1 odr-10 olrn-1 pad-1 par-1 pck-1 pde-1 pde-2 pde-3 pde-4 pde-6 pdfr-1 pezo-1 phkb-1
pkc-1 plc-1 plx-1 plx-2 prk-1 ptl-1 ptp-3 qui-1 rbc-1 rbf-1 rig-6 rimb-1 rpm-1 sad-1 saeg-1 scd-2 sel-2 ser-3 slo-1 slo-2 sma-10 sma-9 spc-1 syd-1 syg-1
tank-1 tat-2 tax-6 tbc-14 tbc-17 tbc-8 tmc-1 tom-1 tpa-1 trk-1 trp-2 ttc-7 tub-2 twk-39 twk-7 ubc-17 ubc-8 unc-10 unc-103 unc-104 unc-13 unc-14 unc-16 unc-18 unc-2
unc-26 unc-31 unc-32 unc-33 unc-36 unc-41 unc-44 unc-49 unc-53 unc-64 unc-68 unc-7 unc-70 unc-73 unc-77 unc-79 unc-80 unc-82 unc-9 vab-10 vhp-1 Y70G10A.3 Y92H12A.2 zfh-2 zoo-1
